Organism: Drosophila melanogaster
Source: Alliance of Genome Resources disease annotations
Evidence codes: IEA electronic annotation

Associated genes (2):
- Muc11A (Mucin 11A): marker via orthology, IEA based on MUC1 (Hsa)
- Muc12Ea (Mucin 12Ea): marker via orthology, IEA based on MUC1 (Hsa)

Further genes annotated to more specific terms (6):
- Acer (Angiotensin-converting enzyme-related)
- Ance (Angiotensin converting enzyme)
- Ance-2 (Ance-2)
- Ance-3 (Ance-3)
- Ance-4 (Ance-4)
- Ance-5 (Ance-5)

Disease: measles
A viral infectious disease that results in infection located in skin, has material basis in Measles virus (Morbillivirus hominis), which is transmitted by contact with oronasal secretions, or semen of an infected person. The infection has symptom fever, has symptom cough, has symptom coryza, has symptom conjunctivitis, and has symptom maculopapular, erythematous rash.
Identifier: DOID:8622
Synonyms: morbilli; rubeola
Parent terms: is a Morbillivirus Infections
Child terms with annotated genes: subacute sclerosing panencephalitis (6)
